Organism: Rattus norvegicus
Source: Gene Ontology annotations
Aspect: biological process
Evidence codes: IBA biological aspect of ancestor; IEA electronic annotation; ISO sequence orthology

Genes annotated directly (2):
- Wars1: involved in, IEA; IBA; ISO
- Wars2 (tryptophanyl tRNA synthetase 2 (mitochondrial)): involved in, IEA

GO term: tryptophanyl-tRNA aminoacylation
The process of coupling tryptophan to tryptophanyl-tRNA, catalyzed by tryptophanyl-tRNA synthetase. The tryptophanyl-tRNA synthetase is a class-I synthetase. The activated amino acid is transferred to the 2'-OH group of a tryptophan-accetping tRNA. The 2'-O-aminoacyl-tRNA will ultimately migrate to the 3' position via transesterification.
Identifier: GO:0006436
Parent terms: is a tRNA aminoacylation for protein translation
